chaperone-mediated protein transport
Homo sapiens, Harmonizome dataset GO Biological Process Annotations

The directed movement of proteins into, out of or within a cell, or between cells, mediated by chaperone molecules that bind to the transported proteins. (Gene Ontology, GO_0072321)

Link: http://amigo.geneontology.org/amigo/term/GO:0072321
Set type: biological process
Association: gene-biological process associations from curated gene annotations
Measurement: association by literature curation

Genes (8):
CLIP3, PEX19, TIMM10, TIMM13, TIMM8A, TIMM8B, TIMM9, TOR1A
